# MP_PREMATURE_BONE_OSSIFICATION

Organism: Mus musculus
Source: MSigDB 2026.2.Mm, Mammalian Phenotype Ontology

early onset of the formation of bone

Members (26):
- Ahdc1 (AT hook, DNA binding motif, containing 1)
- Axin2 (axin 2)
- Cav1 (caveolin 1, caveolae protein)
- Cnn1 (calponin 1)
- Dusp6 (dual specificity phosphatase 6)
- Erf (Ets2 repressor factor)
- Fgf9 (fibroblast growth factor 9)
- Fgfr1 (fibroblast growth factor receptor 1)
- Fgfr2 (fibroblast growth factor receptor 2)
- Fgfr3 (fibroblast growth factor receptor 3)
- Frem1 (Fras1 related extracellular matrix protein 1)
- Fuz (fuzzy planar cell polarity protein)
- Gli3 (GLI-Kruppel family member GLI3)
- Hdac4 (histone deacetylase 4)
- Igf2r (insulin-like growth factor 2 receptor)
- Ltbp3 (latent transforming growth factor beta binding protein 3)
- Nsdhl (NAD(P) dependent steroid dehydrogenase-like)
- Pfas (phosphoribosylformylglycinamidine synthase (FGAR amidotransferase))
- Prdm16 (PR domain containing 16)
- Pthlh (parathyroid hormone-like peptide)
- Samd1 (sterile alpha motif domain containing 1)
- Tgfbr1 (transforming growth factor, beta receptor I)
- Thbs3 (thrombospondin 3)
- Thrb (thyroid hormone receptor beta)
- Twist1 (twist basic helix-loop-helix transcription factor 1)
- Xylt1 (xylosyltransferase 1)

Exact source: MP:0003416
